Organism: Homo sapiens
Source: DisGeNET, all sources
Class: Disease or Syndrome

Score below 0.1, mostly text-mined (7):
MBL2 CD14 DOCK3 PEBP1 PKD1 MED1 PPBP

Disease: Otitis media in children
UMLS: C3825879
